renal hypoplasia
Xenopus tropicalis, Alliance of Genome Resources disease annotations

A kidney disease that is characterized by abnormally small kidneys with normal morphology and reduced number of nephrons.

Identifier: DOID:0080204
Parent terms: is a kidney disease; is a Renal and Mullerian Duct Hypoplasia
Child terms with annotated genes: oligomeganephronia (1)
Evidence codes: IEA electronic annotation

Associated genes (1):
- ret (ret proto-oncogene): implicated via orthology, IEA based on RET (Hsa)

Further genes annotated to more specific terms (1):
bcl2
